Gene set: GOMF_SOLUTE_SODIUM_SYMPORTER_ACTIVITY
Species: Mus musculus
Database: MSigDB 2026.2.Mm, GO molecular function
Description: solute:sodium symporter activity
Exact source: GO:0015370

Members (88):
- Slc4a4 (solute carrier family 4 (anion exchanger), member 4)
- Slc5a2 (solute carrier family 5 (sodium/glucose cotransporter), member 2)
- Slc17a1 (solute carrier family 17 (sodium phosphate), member 1)
- Slc5a5 (solute carrier family 5 (sodium iodide symporter), member 5)
- Mfsd2a (MFSD2 lysolipid transporter A, lysophospholipid)
- Slc28a2 (solute carrier family 28 (sodium-coupled nucleoside transporter), member 2)
- Slc6a11 (solute carrier family 6 (neurotransmitter transporter, GABA), member 11)
- Slc5a3 (solute carrier family 5 (inositol transporters), member 3)
- Slc10a5 (solute carrier family 10 (sodium/bile acid cotransporter family), member 5)
- Slc13a2 (solute carrier family 13 (sodium-dependent dicarboxylate transporter), member 2)
- Slc1a7 (solute carrier family 1 (glutamate transporter), member 7)
- Slc38a7 (solute carrier family 38, member 7)
- Slc6a1 (solute carrier family 6 (neurotransmitter transporter, GABA), member 1)
- Slc10a4 (solute carrier family 10 (sodium/bile acid cotransporter family), member 4)
- Slc6a3 (solute carrier family 6 (neurotransmitter transporter, dopamine), member 3)
- Slc5a11 (solute carrier family 5 (sodium/glucose cotransporter), member 11)
- Slc6a9 (solute carrier family 6 (neurotransmitter transporter, glycine), member 9)
- Slc5a7 (solute carrier family 5 (choline transporter), member 7)
- Slc6a7 (solute carrier family 6 (neurotransmitter transporter, L-proline), member 7)
- Slc4a8 (solute carrier family 4 (anion exchanger), member 8)
- Slc34a3 (solute carrier family 34 (sodium phosphate), member 3)
- Slc20a1 (solute carrier family 20, member 1)
- Slc13a4 (solute carrier family 13 (sodium/sulfate symporters), member 4)
- Slc23a2 (solute carrier family 23 (nucleobase transporters), member 2)
- Slc6a13 (solute carrier family 6 (neurotransmitter transporter, GABA), member 13)
- Slc12a1 (solute carrier family 12, member 1)
- Slc6a19 (solute carrier family 6 (neurotransmitter transporter), member 19)
- Slc5a10 (solute carrier family 5 (sodium/glucose cotransporter), member 10)
- Slc1a2 (solute carrier family 1 (glial high affinity glutamate transporter), member 2)
- Slc13a3 (solute carrier family 13 (sodium-dependent dicarboxylate transporter), member 3)
- Slc34a1 (solute carrier family 34 (sodium phosphate), member 1)
- Slc17a2 (solute carrier family 17 (sodium phosphate), member 2)
- Slc5a1 (solute carrier family 5 (sodium/glucose cotransporter), member 1)
- Slc13a5 (solute carrier family 13 (sodium-dependent citrate transporter), member 5)
- Slc28a2b (solute carrier family 28 member 2b)
- Slc17a3 (solute carrier family 17 (sodium phosphate), member 3)
- Slc4a5 (solute carrier family 4, sodium bicarbonate cotransporter, member 5)
- Slc38a1 (solute carrier family 38, member 1)
- Slc17a8 (solute carrier family 17 (sodium-dependent inorganic phosphate cotransporter), member 8)
- Slc18a1 (solute carrier family 18 (vesicular monoamine), member 1)
- Slc38a3 (solute carrier family 38, member 3)
- Slc6a4 (solute carrier family 6 (neurotransmitter transporter, serotonin), member 4)
- Slc38a2 (solute carrier family 38, member 2)
- Slc17a7 (solute carrier family 17 (sodium-dependent inorganic phosphate cotransporter), member 7)
- Slc6a12 (solute carrier family 6 (neurotransmitter transporter, betaine/GABA), member 12)
- Slc12a3 (solute carrier family 12, member 3)
- Slc6a17 (solute carrier family 6 (neurotransmitter transporter), member 17)
- Slc5a4a (solute carrier family 5, member 4a)
- Slc5a6 (solute carrier family 5 (sodium-dependent vitamin transporter), member 6)
- Slc6a20a (solute carrier family 6 (neurotransmitter transporter), member 20A)
- Slc4a10 (solute carrier family 4, sodium bicarbonate cotransporter-like, member 10)
- Slc5a4b (solute carrier family 5 (neutral amino acid transporters, system A), member 4b)
- Slc6a15 (solute carrier family 6 (neurotransmitter transporter), member 15)
- Slc12a2 (solute carrier family 12, member 2)
- Slc6a6 (solute carrier family 6 (neurotransmitter transporter, taurine), member 6)
- Slc18a2 (solute carrier family 18 (vesicular monoamine), member 2)
- Slc4a9 (solute carrier family 4, sodium bicarbonate cotransporter, member 9)
- Slc6a14 (solute carrier family 6 (neurotransmitter transporter), member 14)
- Slc20a2 (solute carrier family 20, member 2)
- Slc5a12 (solute carrier family 5 (sodium/glucose cotransporter), member 12)
- Slc10a3 (solute carrier family 10 (sodium/bile acid cotransporter family), member 3)
- Slc5a8 (solute carrier family 5 (iodide transporter), member 8)
- Slc29a1 (solute carrier family 29 (nucleoside transporters), member 1)
- Slc6a2 (solute carrier family 6 (neurotransmitter transporter, noradrenalin), member 2)
- Slc34a2 (solute carrier family 34 (sodium phosphate), member 2)
- Slc22a1 (solute carrier family 22 (organic cation transporter), member 1)
- Slc6a8 (solute carrier family 6 (neurotransmitter transporter, creatine), member 8)
- Slc1a3 (solute carrier family 1 (glial high affinity glutamate transporter), member 3)
- Slc38a4 (solute carrier family 38, member 4)
- Slc6a20b (solute carrier family 6 (neurotransmitter transporter), member 20B)
- Slc1a1 (solute carrier family 1 (neuronal/epithelial high affinity glutamate transporter, system Xag), member 1)
- Slc13a1 (solute carrier family 13 (sodium/sulfate symporters), member 1)
- Slc17a4 (solute carrier family 17 (sodium phosphate), member 4)
- Slc17a6 (solute carrier family 17 (sodium-dependent inorganic phosphate cotransporter), member 6)
- Mfsd4b5
- Spns1 (SPNS lysolipid transporter 1, lysophospholipid)
- Slc28a1 (solute carrier family 28 (sodium-coupled nucleoside transporter), member 1)
- Slc10a1 (solute carrier family 10 (sodium/bile acid cotransporter family), member 1)
- Slc1a6 (solute carrier family 1 (high affinity aspartate/glutamate transporter), member 6)
- Slc6a5 (solute carrier family 6 (neurotransmitter transporter, glycine), member 5)
- Slc10a2 (solute carrier family 10, member 2)
- Slc23a1 (solute carrier family 23 (nucleobase transporters), member 1)
- Slc4a7 (solute carrier family 4, sodium bicarbonate cotransporter, member 7)
- Slc28a3 (solute carrier family 28 (sodium-coupled nucleoside transporter), member 3)
- Slc22a3 (solute carrier family 22 (organic cation transporter), member 3)
- Slc6a18 (solute carrier family 6 (neurotransmitter transporter), member 18)
- Slc10a6 (solute carrier family 10 (sodium/bile acid cotransporter family), member 6)
- Slc5a9 (solute carrier family 5 (sodium/glucose cotransporter), member 9)
